muramyl dipeptide binding (GO:0032500)
Homo sapiens, miEAA, GO Annotations indirect mature

microRNAs (7):
hsa-miR-10a-5p hsa-miR-122-5p hsa-miR-192-5p hsa-miR-215-5p hsa-miR-320a-3p hsa-miR-320b hsa-miR-320c
